GO term: 'de novo' NAD+ biosynthetic process from L-aspartate
Species: Macaca mulatta
Database: Gene Ontology annotations
Description: The chemical reactions and pathways resulting in the formation of nicotinamide adenine dinucleotide (NAD+), beginning with the catabolism of L-aspartate into the precursor quinolinate. NAD+ is a coenzyme that interconverts with its reduced form, NADH, in many redox and catabolic reactions.
Identifier: GO:0034628
Synonyms: 'de novo' NAD biosynthetic process from L-aspartate; nicotinamide nucleotide anabolism from aspartate; nicotinamide nucleotide biosynthetic process from aspartate; nicotinamide nucleotide formation from aspartate; nicotinamide nucleotide synthesis from aspartate
Parent terms: is a aspartate metabolic process; is a NAD+ biosynthetic process; is a proteinogenic amino acid metabolic process
Aspect: biological process
Evidence codes: IEA electronic annotation

Genes annotated directly: involved in, IEA (5):
- AFMID (arylformamidase)
- HAAO (3-hydroxyanthranilate 3,4-dioxygenase)
- KMO (kynurenine 3-monooxygenase)
- KYNU (kynureninase)
- NADSYN1 (NAD synthetase 1)
